mmu-miR-378c
Mus musculus, DIANA-TarBase v9

Targets supported by HITS-CLIP (1):
- Spcs3 (signal peptidase complex subunit 3 homolog (S. cerevisiae))

Targets supported by qCLASH (3):
Dennd1b, Rbm15, Sec24b
